# Arachidonic acid

Organism: Homo sapiens
Source: Harmonizome dataset MW Enzyme Metabolite Associations
Set type: metabolite
Association: protein-metabolite associations from low-throughput or high-throughput metabolomics studies
Measurement: association by data aggregation

A long-chain fatty acid that is a C20, polyunsaturated fatty acid having four (Z)-double bonds at positions 5, 8, 11 and 14. (Chemical Entities of Biological Interest Ontology, CHEBI_15843)

Genes (35):
- ALOX12 (arachidonate 12-lipoxygenase, 12S type)
- ALOX12B (arachidonate 12-lipoxygenase, 12R type)
- ALOX15 (arachidonate 15-lipoxygenase)
- ALOX15B (arachidonate 15-lipoxygenase type B)
- ALOX5 (arachidonate 5-lipoxygenase)
- CYP2B6 (cytochrome P450 family 2 subfamily B member 6)
- CYP2C19 (cytochrome P450 family 2 subfamily C member 19)
- CYP2C8 (cytochrome P450 family 2 subfamily C member 8)
- CYP2C9 (cytochrome P450 family 2 subfamily C member 9)
- CYP2E1 (cytochrome P450 family 2 subfamily E member 1)
- CYP2J2 (cytochrome P450 family 2 subfamily J member 2)
- CYP2U1 (cytochrome P450 family 2 subfamily U member 1)
- CYP4F2 (cytochrome P450 family 4 subfamily F member 2)
- CYP4F3 (cytochrome P450 family 4 subfamily F member 3)
- CYP4F8 (cytochrome P450 family 4 subfamily F member 8)
- JMJD7-PLA2G4B (JMJD7-PLA2G4B readthrough)
- PLA2G10 (phospholipase A2 group X)
- PLA2G1B (phospholipase A2 group IB)
- PLA2G2A (phospholipase A2 group IIA)
- PLA2G2D (phospholipase A2 group IID)
- PLA2G2E (phospholipase A2 group IIE)
- PLA2G2F (phospholipase A2 group IIF)
- PLA2G3 (phospholipase A2 group III)
- PLA2G4A (phospholipase A2 group IVA)
- PLA2G4B (phospholipase A2 group IVB)
- PLA2G4C (phospholipase A2 group IVC)
- PLA2G4D (phospholipase A2 group IVD)
- PLA2G4E (phospholipase A2 group IVE)
- PLA2G4F (phospholipase A2 group IVF)
- PLA2G5 (phospholipase A2 group V)
- PLA2G6 (phospholipase A2 group VI)
- PLAAT3 (phospholipase A and acyltransferase 3)
- PLB1 (phospholipase B1)
- PTGS1 (prostaglandin-endoperoxide synthase 1)
- PTGS2 (prostaglandin-endoperoxide synthase 2)

Link: https://www.kegg.jp/entry/C00219
